Gene list: thymus
Species: Homo sapiens
Database: Harmonizome dataset TISSUES Text-mining Tissue Protein Expression Evidence Scores
Description: A glandular structure of largely lymphoid tissue that functions especially in the development of the body's immune system, is present in the young of most vertebrates typically in the upper anterior chest or at the base of the neck, and tends to atrophy in the adult. (BRENDA Tissue and Enzyme Source Ontology, BTO_0001374)
Set type: tissue
Association: protein-tissue associations from automated text-mining of biomedical literature
Measurement: association by text-mining

Genes (914):
CD4, TRAC, THY1, IL2, LCK, AIRE, CD48, CD5, RAG2, FOXN1, CD44, CD69, IL7, HLA-B, ZBTB7B, RAG1, CD7, CD8B, TMPO, NOTCH1, SLC6A7, CD3G, DNTT, CD247, FOXP3,
IL7R, CD3D, IL2RA, PTPRC, NR3C1, CCL25, IL1A, CD34, CD1A, ADA, CD2, PRSS16, BCL11B, LAT, LCP2, IL1B, PNP, FYN, TP53, BCL2L11, TCF12, CD1D, ITK, RASGRP1, RUNX3,
CD58, FASLG, LMO2, TCF3, IL4, ZBTB16, BCL2L1, SATB1, DLL1, TNF, VAV1, PSMB11, CD1B, CD6, DLL4, JAK3, TAL1, CASP3, B2M, ATM, ANXA5, NT5E, SRC, OAT, GATA3,
PTPRD, LYL1, PTPN12, ICAM1, GIMAP5, BCL2, SLC46A2, CD19, ID3, RUNX1, PTPN3, RELB, CTLA4, FN1, CD40, PTPN11, CBL, HLA-E, ITGAL, CCR7, REL, EOMES, TGFB1, ITGA6, LMO1,
ITGA4, LTBR, FCER1G, TLX1, CD38, CCL21, SMARCC1, BAX, CXCL12, ASRGL1, CD53, CSF2, HOXA3, LGALS1, CD1C, LY6E, H2AC20, H2AC18, H2AC19, NT5C, HDAC7, CD276, CCR5, CARD17P, AHR,
SLA, CD8A, CD40LG, ITGA5, PARP1, CD27, PTCRA, LY9, LPO, TFRC, DNASE1L3, B3GAT1, MYB, IL1RN, IL6, XRCC6, HLA-A, DNAH8, TK1, CD99, MMP10, DHDH, THEMIS, CD79A, GRB2,
CD1E, PRF1, CASP8, IL3, ACP3, GIMAP4, NCAM1, JUN, SYK, PLCG1, KITLG, INS, ALB, FGF7, MBP, NOTCH3, MECOM, TSLP, SELL, KLF10, ITGB2, LY75, CDR1, RORC, AKT1,
NFKBIA, CCR9, ALCAM, FADD, LEF1, ERVW-1, NFAT5, SLAMF1, EGR3, NOTCH4, KLRA1P, MYC, PRKDC, CD24, AFF2, CD80, IRAG2, PAX5, MMP11, GFI1, LIG4, EGR2, KLRB1, TSR1, SH2D1A,
SPN, CD86, TMSB4X, TRAF6, SPIB, LFNG, HLA-DPB1, TNFRSF1A, SOCS1, CENPV, CIITA, TNFRSF18, CD28, EFNB1, ST3GAL1, GCM2, TYMS, MNT, MERTK, MGAM, IFNA1, KLF2, TXK, IL2RG, CD200R1L,
KRT14, PRL, ZFAT, KRT5, AQR, LGALS3, ETS1, LIG3, P2RX7, CCL19, NPS, HOXB3, EGR1, HOXD9, MED10, SOS2, ITGAM, CNTN5, GCH1, HLA-G, TOP1, STK17B, CD22, CDR2, LIG1,
RBPJ, CTSV, DPT, TCL1A, LYZ, CD37, NOB1, KRT8, FOS, ADK, TMEM131L, ALPG, ALPL, ALPP, POMC, S1PR1, MBTPS1, EGFL8, CRTAM, POLR1D, ALYREF, H3-7, HOXA9, H3-3B, H3-3A,
EDA, NFATC1, PAX2, CCL22, TLX3, LTA, CD3E, RAC1, PAXIP1, CLPS, PKM, IKZF2, TRIAP1, CCR8, VIP, CD81, CALM3, IGF2, CALM2, CALM1, CD8B2, H2AX, CDK2, SOD2, RAC3,
DHFR, CCL13, DLK1, EPHB2, CAT, ITM2A, GNG8, XRCC4, PIGN, PRKD1, PLA2G1B, ODC1, SLC25A19, HSD17B10, NOTCH2, GJB6, TRPM1, VIPR1, CD5L, PCNA, CDKN2A, CTSL, SLAMF6, PHF2, IFNG,
APAF1, HPRT1, LAG3, CHRNA1, LGALS7, ICOS, BCR, VCAM1, CHODL, IGF1, NOTCH2NLA, FLT3, ATF7IP, JAG1, CTSS, SLF1, HNF4A, NKAP, NFKBID, TARP, RWDD1, ITGAE, CASP9, HIVEP3, DCK,
PLXND1, TSC22D3, STAT6, DGKA, CYP1A1, ITPKB, HLA-DMA, PIK3CD, HLA-DRB1, AOC3, PBX1, CD33, MCM8, PTPRCAP, APEX2, SHCBP1, MDM2, CCL4L2, CD72, TCL1B, ANXA1, ID2, TNFRSF1B, CD9, TMEM109,
CAMLG, CSN1S1, NCAPH2, PTPN6, CCL4L1, SNED1, NGF, GLI2, SST, TG, SERPINA4, HRAS, CD83, LAT2, SP8, RAC2, MNX1, NQO1, MEF2D, GPR62, TSPO, SOS1, IRF1, APRT, ITGA2,
EFNB2, DPP4, MPZL2, GZMB, NUP214, SIRPA, HNRNPCL1, LSP1, CCND3, GALK1, RASGRP4, AIFM1, HIVEP2, SLC2A1, ZHX2, BMP4, CANX, CALCA, CCL17, JAK1, IL15, PTEN, PIGT, DGUOK, EPHB6,
EPHB3, CCL4, MRPL38, PRRG2, CTSC, GOSR2, OXA1L, RELA, CHL1, HDAC9, IL5, LARS2, NR2C2, PREB, RNASEH2A, REV3L, HLX, CASP6, SMUG1, AR, ZBTB1, IKZF1, TBX21, H2BC4, H2BC7,
SH3KBP1, FER, PAICS, ELK4, VIL1, PKLR, PTPRJ, SIGLEC10, BMI1, DNASE1, TNFAIP2, GFI1B, SP3, IL10, MARS1, GLB1, RAPGEF1, RAB12, ENDOU, CXCL9, HELLS, MAML1, OXGR1, KLRC1, GIN1,
CCND1, CCR3, CDKN1A, DDIT4, TSPAN1, CD84, TPT1, TMEM102, VIPR2, BCL6, TGM4, ICAM2, NR4A1, JAK2, TF, NDUFA5, BST1, NEURL1B, ENDOG, PAK2, SMO, CD47, CABIN1, LGALS9, STAM,
TGFB2, CADM1, APOH, RP9, CTSW, NFIL3, KLF13, TBC1D5, GYPE, ENPEP, YIPF5, HECA, JAG2, RMI2, CDKN1B, TNFSF10, HOXA10, ITPR3, CD46, ST3GAL2, BPIFB2, GIMAP7, FNBP4, POLA1, CYLD,
CTCF, PPP2R3C, MRPL3, TRAF3, MAPK14, CAMK4, BCL2L14, IGSF3, PRLR, MOG, PAX1, ACHE, GIT2, CD244, DNTTIP1, SH2D2A, BIRC5, DUSP5, H2BC18, H2BC26, H2BC9, PERP, H2BC5, MTOR, MFGE8,
ATP5F1E, H2BC1, LGALS8, HK1, XCL1, GIMAP6, ST6GAL1, ITPR1, MAP2K4, CT45A1, IGHV5-51, BCL2A1, HMMR, TAP1, SMPD2, DROSHA, ARHGDIB, NMS, PPP1R18, IGF1R, TEC, GZMA, DICER1, PAX9, HCST,
LRRC8A, A3GALT2, PBX3, CLDN4, KIT, GLI1, GIMAP8, CREB1, CSK, CD320, CHEK1, LATS1, LEP, DAP, SHH, STAT3, CD74, CDK6, CXCR4, CDC42, PALLD, TES, POLE, NGFR, ARL4C,
TYRO3, TCF7, ENO2, FTL, UCP1, ASNS, CD68, RASGRP3, IRF8, ESR1, WAS, NQO2, FUT4, FOXP2, CXCR5, WNT4, PCOLCE2, PTPN2, DHX32, PTPRK, P2RX1, SIAH1, PGM3, NUP93, SRF,
CRKL, ATG7, ADSS2, PTCH1, ICAM3, NKX2-6, EGLN2, CACYBP, GAPVD1, DNAJC14, RAD21, IL17A, SEBOX, AKTIP, CDH1, NUP98, TTC7A, LMNB1, HHEX, CSF2RB, EIF4EBP2, TST, MSMB, CXCR3, ITM2C,
BCL11A, HLA-C, PFKM, SMARCE1, PBX2, FBF1, ICA1, TBCA, CCNT1, MYL9, TNFRSF11A, IVL, LAMA4, ZBTB7A, BATF3, XCR1, TLR8, MATR3, G6PC2, ELF5, UMPS, COL2A1, TLR1, H2BC6, H2BC10,
H2BC8, PIGL, MYBBP1A, GUCY2D, SBF1, EFEMP1, NRARP, SP100, ZNF185, SMARCC2, DGCR8, TSN, ERO1A, HPCAL1, CLEC4G, PSMA1, PRKCH, CDK9, HMGN1, RRM2, MS4A3, IL3RA, CD55, ST14, RFX5,
SRPRA, DOCK2, UBA3, KLRC3, IGFBP6, DOCK5, TXN, MAP4K1, BCL3, EYA1, ELF3, STK16, HAVCR2, S1PR4, PLAA, PRSS30P, HPCA, SCARF1, CD59, HDLBP, TXN2, E2F3, FANCB, FAU, RAPSN,
STAP2, EIF4B, OVGP1, PIGF, PRDM2, PRDX3, LAMC2, LSR, GCNT4, DPYD, BIRC3, MLANA, GNA15, SEMA3E, CNTROB, GNA11, CLDN3, IFNAR1, DAXX, PRDX1, KRT17, CD300LG, ROS1, RPS6KA1, PSMC6,
GCNT1, PIGA, GCNT2, FABP5, GAD1, CLEC11A, RIPK4, OPA1, PPP6C, SPI1, TAPBP, PPP5C, PPP3CC, NMT1, RSPH1, ETS2, PPP2CB, ABCB9, IGLV7-43, SOX13, PDYN, IFNA2, BTD, PPEF1, PHYH,
CDCA7, PPP1CB, BTN1A1, UBE2S, GSTA3, ADCY2, PPP3CB, GSTA4, GSTA2, PLET1, GSTA1, CD226, IL18, PPP1CC, ARHGEF6, ATF2, IL6R, FOSL1, SLC7A5, NUDT10, CCNT2, CBX4, HSP90AA1, MFNG, PSMB5,
CDK4, CTSA, MSC, POLM, DCC, HNRNPAB, BNIP2, ITGA3, SLK, CLEC4M, RYK, VNN2, PFKL, CHRDL2, EGFR, BTNL2, CHRNA3, FLG, FGF10, MRC1, GPAM, GJB4, KREMEN1, NKX2-1, TMPRSS4,
TPPP, CLDN1, B3GALNT1, UTRN, PRCP, CD70, ITGB4, PKP3, ERCC1, GALR3, CD209, FOXN4, RGS1, LTB, FDX1, NMU, REV1, HOXC6, RAN, TTN, LMLN, E2F5, POFUT1, SYPL1, NSG2,
MMP23B, PBRM1, GLI3, MTA2, KRT4, MET, LAMA1, GJB5, IFNL1, ATP2A3, TNFRSF8, IRF4, TM4SF1, CLIC4, KRT16, ADAM8, STAT1, SDCBP, HNRNPL, WNT5B, HEXIM1, PSMB10, TRPM3, SRSF3, ASPA,
BLNK, NEU2, SERPINH1, CHGA, COXFA4, CSF1, AIG1, KRT20, CUX1, HYI, HOXC4, MFRP, HOXD3, RHOB, NIT1, SMPD1, NELFCD, CHD4, TNFSF8, BATF, SLC3A2, HOXB7, JDP2, SYP, PPP1R14A,
B4GALNT1, STAT5B, CR2, JMJD6, FOXG1, SDHB, TLR6, CD109, KRT1, MYH9, CREM, RNASEL, CD164, ITGA7
